decreased size of the eye
Xenopus laevis, Xenbase phenotype annotations

An abnormal reduction in the size of the eye.

Identifier: XPO:0103336
Synonyms: abnormally small eye

Genes whose perturbation gives this phenotype (63):
- mycn.L (MYCN proto-oncogene, bHLH transcription factor L homeolog): morpholino injection PMID:21465669
- ncbp2.L (nuclear cap binding protein subunit 2 L homeolog): morpholino injection PMID:32053595
- polr3e.L (polymerase (RNA) III (DNA directed) polypeptide E (80kD) L homeolog): morpholino injection PMID:33819264
- dnase2b.S (deoxyribonuclease II beta S homeolog): CRISPR PMID:31872467
- pak2.L (p21 protein (Cdc42/Rac)-activated kinase 2 L homeolog): morpholino injection PMID:32053595
- gpr4l.2.S (G protein-coupled receptor 4 like gene 2 S homeolog): mRNA injection PMID:26244992
- cnr1.S (cannabinoid receptor 1 (brain) S homeolog): morpholino injection PMID:25652037
- rdh10.L (retinol dehydrogenase 10 L homeolog): morpholino injection PMID:22291023
- spry2.L (sprouty RTK signaling antagonist 2 L homeolog): morpholino injection PMID:32792568
- sdc4.L (syndecan 4 L homeolog): morpholino injection PMID:27235146
- cdh3.L (cadherin 3 L homeolog): mRNA injection PMID:22328523
- cdr2.S (cerebellar degeneration related protein 2 S homeolog): morpholino injection PMID:33819264
- rbm38.S (RNA binding motif protein 38 S homeolog): mRNA injection PMID:22261149
- cnrip1.L (cannabinoid receptor interacting protein 1 L homeolog): morpholino injection PMID:25652037
- sdc4.S (syndecan 4 S homeolog): morpholino injection PMID:27235146
- ssbp2.S (single-stranded DNA binding protein 2 S homeolog): morpholino injection PMID:37794075
- nog4.L (noggin 4 L homeolog): morpholino injection PMID:26973133
- fbxo45.S (F-box protein 45 S homeolog): morpholino injection PMID:32053595
- ssbp2.L (single-stranded DNA binding protein 2 L homeolog): morpholino injection PMID:37794075
- fbxo45.L (F-box protein 45 L homeolog): morpholino injection PMID:32053595
- rdh10.S (retinol dehydrogenase 10 S homeolog): morpholino injection PMID:22291023
- eps15l1.L (epidermal growth factor receptor pathway substrate 15-like 1 L homeolog): mRNA injection PMID:22724065
- eps15l1.S (epidermal growth factor receptor pathway substrate 15-like 1 S homeolog): mRNA injection PMID:22724065
- sdr16c5.L (short chain dehydrogenase/reductase family 16C member 5 L homeolog): morpholino injection PMID:22291023
- abl2.L (ABL proto-oncogene 2, non-receptor tyrosine kinase L homeolog): mRNA injection PMID:22305799; morpholino injection PMID:22305799
- dse.L (dermatan sulfate epimerase L homeolog): morpholino injection PMID:27101845
- rbm38.L (RNA binding motif protein 38 L homeolog): mRNA injection PMID:22261149
- gpr4l.L (G protein-coupled receptor 4 like gene 1 L homeolog): mRNA injection PMID:26244992
- sipa1l3.S (signal induced proliferation associated 1 like 3 S homeolog): morpholino injection PMID:27993984
- rmnd5a.L (required for meiotic nuclear division 5 homolog A L homeolog): morpholino injection PMID:35543155
- smad1.L (SMAD family member 1 L homeolog): morpholino injection PMID:26548531
- cnr1.L (cannabinoid receptor 1 (brain) L homeolog): morpholino injection PMID:25652037
- rmnd5a.S (required for meiotic nuclear division 5 homolog A S homeolog): morpholino injection PMID:35543155
- sobp.L (sine oculis binding protein homolog L homeolog): CRISPR PMID:34414417
- spry2.S (sprouty RTK signaling antagonist 2 S homeolog): morpholino injection PMID:32792568
- nog4.S (noggin 4 S homeolog): morpholino injection PMID:26973133
- maea.S (macrophage erythroblast attacher S homeolog): morpholino injection PMID:36444483
- atp4a.S (ATPase H+/K+ transporting subunit alpha S homeolog): morpholino injection PMID:22832275
- cd63.L (CD63 molecule L homeolog): morpholino injection PMID:33274331
- crim1.L (cysteine rich transmembrane BMP regulator 1 (chordin-like) L homeolog): morpholino injection PMID:22427856
- epha4.L (EPH receptor A4 L homeolog): morpholino injection PMID:27993984
- atp4a.L (ATPase H+/K+ transporting subunit alpha L homeolog): morpholino injection PMID:22832275
- atp6v0c.L (ATPase, H+ transporting, lysosomal 16kDa, V0 subunit c L homeolog): mRNA injection PMID:21761475
- smurf2.S (SMAD specific E3 ubiquitin protein ligase 2 S homeolog): mRNA injection PMID:22674516; morpholino injection PMID:22674516
- epha4.S (EPH receptor A4 S homeolog): morpholino injection PMID:27993984
- cdr2.L (cerebellar degeneration related protein 2 L homeolog): morpholino injection PMID:33819264
- dse.S (dermatan sulfate epimerase S homeolog): morpholino injection PMID:27101845
- crim1.S (cysteine rich transmembrane BMP regulator 1 (chordin-like) S homeolog): morpholino injection PMID:22427856
- atp6v0c.S (ATPase, H+ transporting, lysosomal 16kDa, V0 subunit c S homeolog): mRNA injection PMID:21761475
- gdf6.L (growth differentiation factor 6 L homeolog): mRNA injection PMID:17010201; morpholino injection PMID:17010201
- sipa1l3.L (signal induced proliferation associated 1 like 3 L homeolog): morpholino injection PMID:27993984
- gdf6.S (growth differentiation factor 6 S homeolog): morpholino injection PMID:17010201
- sobp.S (sine oculis binding protein homolog S homeolog): CRISPR PMID:34414417
- mycn.S (MYCN proto-oncogene, bHLH transcription factor S homeolog): morpholino injection PMID:21465669
- tp53rk.S (TP53 regulating kinase S homeolog): morpholino injection PMID:36116039
- evi5.S (ecotropic viral integration site 5 S homeolog): morpholino injection PMID:36605717
- smurf2.L (SMAD specific E3 ubiquitin protein ligase 2 L homeolog): mRNA injection PMID:22674516; morpholino injection PMID:22674516
- smchd1.L (structural maintenance of chromosomes flexible hinge domain containing 1 L homeolog): mRNA injection PMID:28067911; mRNA injection PMID:29748383
- evi5.L (ecotropic viral integration site 5 L homeolog): morpholino injection PMID:36605717
- pak2.S (p21 protein (Cdc42/Rac)-activated kinase 2 S homeolog): morpholino injection PMID:32053595
- smad1.S (SMAD family member 1 S homeolog): morpholino injection PMID:26548531
- cdh3.S (cadherin 3 S homeolog): mRNA injection PMID:22328523
- abl2.S (ABL proto-oncogene 2, non-receptor tyrosine kinase S homeolog): mRNA injection PMID:22305799; morpholino injection PMID:22305799
